Organism: Homo sapiens
Source: Enrichr library Orphanet Augmented 2021
Set type: genes associated with a disease
Resource: http://www.orphadata.org/

Genes (101):
SRGN TNFRSF1B AGPS DOCK2 FMNL3 LDHB RAC2 PLEKHO2 NLRC5 CELF2 IFI16 ANTXR2 DOCK11 CMTM3 VIM ANXA1 TLR6 GNAI2 PIK3CD RUNX3 ITGA4 GPSM3 ZNF655 POU2F2 ZEB2
GBGT1 COTL1 CHST11 TGFB1 SIPA1 GLIPR1 STING1 NRROS ITPRIP PSMB8 GPX1 APOBEC3C TLN1 ACSL4 RFTN1 THEMIS2 CASP1 SAMD9L PIK3CG SLC43A3 SEPTIN6 CD44 EVI2B GYPC SLC2A3
CARD6 MPP1 LIX1L GAB3 GSTP1 CHST2 LBH S1PR1 LY96 ETS1 FERMT3 SELPLG MDFIC STK10 CARD16 IL7R CDC42EP3 MSN RASA3 MOB3A FLI1 RHOG ITGA5 BTN3A3 LAPTM5
HCLS1 VSIR SPMIP4 ELK3 EMP3 RIN3 ARHGDIB WIPF1 PRDM1 CLEC2B SH3KBP1 GLIPR2 NLRP1 STX11 LPXN SH2B3 PPP1R18 LRRC8C FXYD5 SLFN12 AKR1B1 TMEM71 APOBEC3G TRPV2 TLR1
ADCY7

Set: Combined immunodeficiency due to Moesin deficiency ORPHA:504530
